Set: RAET1E
Species: Homo sapiens
Database: Enrichr library BioPlex 2017
Set type: proteins that physically interact with the named protein or belong to its complex
Resource: http://bioplex.hms.harvard.edu/

Genes (18):
- ALG11 (ALG11 alpha-1,2-mannosyltransferase)
- ARL8B (ARF like GTPase 8B)
- EPHA7 (EPH receptor A7)
- FGFR1 (fibroblast growth factor receptor 1)
- FGFR2 (fibroblast growth factor receptor 2)
- GOLIM4 (golgi integral membrane protein 4)
- IFNGR1 (interferon gamma receptor 1)
- IGDCC4 (immunoglobulin superfamily DCC subclass member 4)
- MFAP3 (microfibril associated protein 3)
- NCR3LG1 (natural killer cell cytotoxicity receptor 3 ligand 1)
- NRN1 (neuritin 1)
- PODXL2 (podocalyxin like 2)
- RAB3B (RAB3B, member RAS oncogene family)
- RYK (receptor like tyrosine kinase)
- SDK2 (sidekick cell adhesion molecule 2)
- TNFSF9 (TNF superfamily member 9)
- ULBP2 (UL16 binding protein 2)
- ULBP3 (UL16 binding protein 3)
